Organism: Homo sapiens
Source: Harmonizome dataset NURSA Protein-Protein Interactions
Set type: interacting protein
Association: protein-protein associations by co-occurrence of proteins in complexes recovered using IP-MS
Measurement: protein complex by immuno-precipitation followed by mass spectrometry

Genes (2):
PSMD1 PSMD3

Set: PSMD6
proteasome (prosome, macropain) 26S subunit, non-ATPase, 6. This gene encodes a member of the protease subunit S10 family. The encoded protein is a subunit of the 26S proteasome which colocalizes with DNA damage foci and is involved in the ATP-dependent degradation of ubiquinated proteins. Alternative splicing results in multiple transcript variants [provided by RefSeq, Nov 2012] (NCBI Entrez Gene Database, 9861)
Link: http://www.ncbi.nlm.nih.gov/gene/9861
